monocyte extravasation
Mus musculus, Gene Ontology annotations

The migration of a monocyte from the blood vessels into the surrounding tissue.

Identifier: GO:0035696
Parent terms: is a cellular extravasation; is a mononuclear cell migration; is a myeloid leukocyte migration
Aspect: biological process
Evidence codes: IBA biological aspect of ancestor; IEA electronic annotation; IMP mutant phenotype; ISO sequence orthology; ISS sequence or structural similarity

Genes annotated directly (4):
- Ccr2 (C-C motif chemokine receptor 2): involved in, IMP PMID:29632244
- Sirpa (signal-regulatory protein alpha): involved in, ISO
- Jaml (junction adhesion molecule like): involved in, ISS; IBA; ISO
- Pecam1 (platelet/endothelial cell adhesion molecule 1): involved in, IEA; ISO
